# biotin binding

Organism: Sus scrofa
Source: Gene Ontology annotations
Aspect: molecular function
Evidence codes: IEA electronic annotation

Binding to biotin (cis-tetrahydro-2-oxothieno(3,4-d)imidazoline-4-valeric acid), the (+) enantiomer of which is very widely distributed in cells and serves as a carrier in a number of enzymatic beta-carboxylation reactions.

Genes annotated directly (2):
- HLCS (holocarboxylase synthetase): enables, IEA
- PC (pyruvate carboxylase): enables, IEA

Identifier: GO:0009374
Synonyms: vitamin B7 binding; vitamin H binding
Parent terms: is a vitamin binding; is a monocarboxylic acid binding; is a heterocyclic compound binding; is a sulfur compound binding
